# microcytosis

Organism: Mus musculus (genes given as human orthologs)
Source: Harmonizome dataset MPO Gene-Phenotype Associations
Set type: phenotype
Association: gene-phenotype associations from phenotyping studies of knockout mice
Measurement: association by various assays depending on phenotype

the presence of unusually small erythrocytes in the circulating blood (Mammalian Phenotype Ontology, MP_0002813)

Genes (19):
EXOC6, IREB2, SPTA1, DMTN, RHBDF1, JAK2, PRKAG1, EPOR, ANK1, PRDX1, TFRC, TMPRSS6, ADD2, SPTB, NFE2, HEPH, SLC4A1, SLC11A2, PPP1R15A

Link: http://www.informatics.jax.org/searches/Phat.cgi?id=MP:0002813
